GO term: contractile actin filament bundle assembly
Species: Drosophila melanogaster
Database: Gene Ontology annotations
Description: Assembly of actin filament bundles in which the filaments are loosely packed (approximately 30-60 nm apart) and arranged with opposing polarities; the loose packing allows myosin (usually myosin-II) to enter the bundle.
Identifier: GO:0030038
Parent terms: is a actin filament bundle assembly
Child terms with annotated genes: stress fiber assembly (1)
Aspect: biological process
Evidence codes: IMP mutant phenotype

Genes annotated directly (1):
- ed (echinoid): involved in, IMP PMID:16854971

Further genes annotated to more specific terms (1):
- Tm1 (Tropomyosin 1)
